Phenotype: viable
Organism: Nakaseomyces glabratus CBS 138
Source: Candida Genome Database phenotype annotations (part 2 of 9)
Aspect: observable
The ability to grow under standard growth conditions. For S. cerevisiae, this means that visible colonies are formed from single cells on complete glucose medium (YPD) plates at 30 deg C under normal atmospheric conditions.
Identifier: APO:0000113
Parent terms: is a essentiality

Genes whose perturbation gives this phenotype, continued:
- CIP1: null, haploid, systematic mutation set PMID:32819971
- CIR1: null, haploid, systematic mutation set PMID:32819971
- CIR2: null, haploid, systematic mutation set PMID:32819971
- CIS2: null, haploid, systematic mutation set PMID:32819971
- CIT1: null, haploid, systematic mutation set PMID:32819971
- CIT3: null, haploid, systematic mutation set PMID:32819971
- CKA1: null, haploid, classical genetics PMID:37891489; null, haploid, systematic mutation set PMID:32819971
- CKA2 (casein kinase 2 catalytic subunit CKA2): null, haploid, systematic mutation set PMID:32819971; null, haploid, classical genetics PMID:37891489; null, haploid, classical genetics PMID:22909030
- CKB1: null, haploid, classical genetics PMID:37891489; null, haploid, systematic mutation set PMID:32819971
- CKB2: null, haploid, classical genetics PMID:37891489; null, haploid, systematic mutation set PMID:32819971
- CKI1: null, haploid, systematic mutation set PMID:32819971
- CLB2 (B-type cyclin CLB2): null, haploid, systematic mutation set PMID:32819971
- CLB3 (B-type cyclin CLB3): null, haploid, systematic mutation set PMID:32819971
- CLB4: null, haploid, systematic mutation set PMID:32819971
- CLB5: null, haploid, systematic mutation set PMID:32819971
- CLD1: null, haploid, systematic mutation set PMID:32819971
- CLG1: null, haploid, systematic mutation set PMID:32819971
- CLN3: null, haploid, systematic mutation set PMID:32819971
- CLU1: null, haploid, systematic mutation set PMID:32819971
- CMC1: null, haploid, systematic mutation set PMID:32819971
- CMC2: null, haploid, systematic mutation set PMID:32819971
- CMC4: null, haploid, systematic mutation set PMID:32819971
- CMI7: null, haploid, systematic mutation set PMID:32819971
- CMI8: null, haploid, systematic mutation set PMID:32819971
- CMK1: null, haploid, systematic mutation set PMID:32819971
- CMK2: null, haploid, systematic mutation set PMID:32819971
- CMR1: null, haploid, systematic mutation set PMID:32819971
- CMR2: null, haploid, systematic mutation set PMID:32819971
- CMS1: null, haploid, systematic mutation set PMID:32819971
- CNA1: null, haploid, systematic mutation set PMID:32819971; null, haploid, classical genetics PMID:22690377
- CNB1 (calcineurin regulatory subunit B): null, haploid, classical genetics PMID:23382685; null, haploid, systematic mutation set PMID:32819971; null, haploid, classical genetics PMID:22690377; 1 more
- CNE1: null, haploid, systematic mutation set PMID:32819971
- CNH1: null, haploid, systematic mutation set PMID:32819971; null, haploid, classical genetics PMID:20942808
- CNL1: null, haploid, systematic mutation set PMID:32819971
- CNN1: null, haploid, systematic mutation set PMID:32819971
- COA1: null, haploid, systematic mutation set PMID:32819971
- COA2: null, haploid, systematic mutation set PMID:32819971
- COA4: null, haploid, systematic mutation set PMID:32819971
- COA6: null, haploid, systematic mutation set PMID:32819971
- COG1: null, haploid, systematic mutation set PMID:32819971
- COG5: null, haploid, systematic mutation set PMID:32819971
- COG6: null, haploid, systematic mutation set PMID:32819971
- COG7: null, haploid, systematic mutation set PMID:32819971
- COI1: null, haploid, systematic mutation set PMID:32819971
- COQ1: null, haploid, systematic mutation set PMID:32819971
- COQ10: null, haploid, systematic mutation set PMID:32819971
- COQ11: null, haploid, systematic mutation set PMID:32819971
- COQ2: null, haploid, systematic mutation set PMID:32819971
- COQ3: null, haploid, systematic mutation set PMID:32819971
- COQ4: null, haploid, systematic mutation set PMID:32819971
- COQ5: null, haploid, systematic mutation set PMID:32819971
- COQ6: null, haploid, systematic mutation set PMID:32819971
- COQ8: null, haploid, systematic mutation set PMID:32819971
- COQ9: null, haploid, systematic mutation set PMID:32819971
- COR1: null, haploid, systematic mutation set PMID:32819971
- COS111: null, haploid, systematic mutation set PMID:32819971
- COX10: null, haploid, systematic mutation set PMID:32819971
- COX11 (Cox11p): null, haploid, systematic mutation set PMID:32819971
- COX12: null, haploid, systematic mutation set PMID:32819971
- COX13: null, haploid, systematic mutation set PMID:32819971
- COX14: null, haploid, systematic mutation set PMID:32819971
- COX15: null, haploid, systematic mutation set PMID:32819971
- COX16: null, haploid, systematic mutation set PMID:32819971
- COX17: null, haploid, systematic mutation set PMID:32819971
- COX18: null, haploid, systematic mutation set PMID:32819971
- COX19: null, haploid, systematic mutation set PMID:32819971
- COX20: null, haploid, systematic mutation set PMID:32819971
- COX23: null, haploid, systematic mutation set PMID:32819971
- COX4: null, haploid, systematic mutation set PMID:32819971
- COX5B: null, haploid, systematic mutation set PMID:32819971
- COX6: null, haploid, systematic mutation set PMID:32819971
- COX7: null, haploid, systematic mutation set PMID:32819971
- COX8: null, haploid, systematic mutation set PMID:32819971
- COX9: null, haploid, systematic mutation set PMID:32819971
- COY1: null, haploid, systematic mutation set PMID:32819971
- CPA1: null, haploid, systematic mutation set PMID:32819971
- CPA2: null, haploid, systematic mutation set PMID:32819971
- CPD1: null, haploid, systematic mutation set PMID:32819971
- CPP1: null, haploid, systematic mutation set PMID:32819971
- CPP2: null, haploid, systematic mutation set PMID:32819971
- CPR1: null, haploid, systematic mutation set PMID:32819971
- CPR3: null, haploid, systematic mutation set PMID:32819971
- CPR4: null, haploid, systematic mutation set PMID:32819971
- CPR5: null, haploid, systematic mutation set PMID:32819971
- CPR6: null, haploid, systematic mutation set PMID:32819971
- CPR7: null, haploid, systematic mutation set PMID:32819971
- CPS1: null, haploid, systematic mutation set PMID:32819971
- CPY1: null, haploid, systematic mutation set PMID:32819971
- CQD1: null, haploid, systematic mutation set PMID:32819971
- CQD2: null, haploid, systematic mutation set PMID:32819971
- CRC1: null, haploid, systematic mutation set PMID:32819971
- CRD1: null, haploid, systematic mutation set PMID:32819971
- CRH1: null, haploid, systematic mutation set PMID:32819971
- CRN1: null, haploid, systematic mutation set PMID:32819971
- CRP1: null, haploid, systematic mutation set PMID:32819971
- CRR1: null, haploid, systematic mutation set PMID:32819971
- CRT10: null, haploid, systematic mutation set PMID:32819971
- CRZ1: null, haploid, classical genetics PMID:20100876; null, haploid, classical genetics PMID:22690377; null, haploid, systematic mutation set PMID:32819971; 2 more
- CSC1 (Csc1p): null, haploid, systematic mutation set PMID:32819971
- CSE2: null, haploid, systematic mutation set PMID:32819971
- CSF1: null, haploid, systematic mutation set PMID:32819971
- CSG2: null, haploid, systematic mutation set PMID:32819971
- CSH1: null, haploid, systematic mutation set PMID:32819971
- CSI1: null, haploid, systematic mutation set PMID:32819971
- CSI2: null, haploid, systematic mutation set PMID:32819971
- CSM1: null, haploid, systematic mutation set PMID:32819971
- CSM2: null, haploid, systematic mutation set PMID:32819971
- CSM3 (Csm3p): null, haploid, systematic mutation set PMID:32819971
- CSN9: null, haploid, systematic mutation set PMID:32819971
- CSR1: null, haploid, systematic mutation set PMID:32819971
- CSR2: null, haploid, systematic mutation set PMID:32819971
- CST26: null, haploid, systematic mutation set PMID:32819971
- CST6: null, haploid, classical genetics PMID:22426249; null, haploid, systematic mutation set PMID:32819971; null, haploid, classical genetics PMID:39714155
- CST9: null, haploid, systematic mutation set PMID:32819971
- CTA1: null, haploid, systematic mutation set PMID:32819971; null, haploid, classical genetics PMID:19811500; null, haploid, classical genetics PMID:37105080
- CTF3: null, haploid, systematic mutation set PMID:32819971
- CTF8: null, haploid, systematic mutation set PMID:32819971
- CTH2: null, haploid, systematic mutation set PMID:32819971
- CTI6 (Cti6p): null, haploid, systematic mutation set PMID:32819971
- CTK2: null, haploid, systematic mutation set PMID:32819971
- CTM1: null, haploid, systematic mutation set PMID:32819971
- CTN1: null, haploid, systematic mutation set PMID:32819971
- CTO1: null, haploid, systematic mutation set PMID:32819971
- CTP1: null, haploid, systematic mutation set PMID:32819971
- CTR1: null, haploid, systematic mutation set PMID:32819971
- CTR2: null, haploid, systematic mutation set PMID:32819971
- CTR9: null, haploid, systematic mutation set PMID:32819971
- CTS1: null, haploid, systematic mutation set PMID:32819971
- CTS2: null, haploid, systematic mutation set PMID:32819971
- CUB1: null, haploid, systematic mutation set PMID:32819971
- CUE1 (Cue1p): null, haploid, systematic mutation set PMID:32819971
- CUE2 (Cue2p): null, haploid, systematic mutation set PMID:32819971
- CUE3: null, haploid, systematic mutation set PMID:32819971
- CUE4: null, haploid, systematic mutation set PMID:32819971
- CUE5: null, haploid, systematic mutation set PMID:32819971
- CUL3: null, haploid, systematic mutation set PMID:32819971
- CUP9: null, haploid, systematic mutation set PMID:32819971
- CUS1: null, haploid, systematic mutation set PMID:32819971
- CUZ1: null, haploid, systematic mutation set PMID:32819971
- CVM1: null, haploid, systematic mutation set PMID:32819971
- CWC15: null, haploid, systematic mutation set PMID:32819971
- CWC2: null, haploid, systematic mutation set PMID:32819971
- CWC21: null, haploid, systematic mutation set PMID:32819971
- CWC22: null, haploid, systematic mutation set PMID:32819971
- CWC23: null, haploid, systematic mutation set PMID:32819971
- CWH41 (mannosyl-oligosaccharide glucosidase): null, haploid, systematic mutation set PMID:32819971
- CWH43: null, haploid, systematic mutation set PMID:32819971
- CWH8: null, haploid, systematic mutation set PMID:32819971
- CWP1.1: null, haploid, systematic mutation set PMID:32819971
- CWP1.2: null, haploid, systematic mutation set PMID:32819971
- CYB2: null, haploid, classical genetics PMID:21931845; null, haploid, systematic mutation set PMID:32819971
- CYB5: null, haploid, systematic mutation set PMID:32819971
- CYC1: null, haploid, systematic mutation set PMID:32819971
- CYC2: null, haploid, systematic mutation set PMID:32819971
- CYC3: null, haploid, systematic mutation set PMID:32819971
- CYC8: null, haploid, systematic mutation set PMID:32819971
- CYK3: null, haploid, systematic mutation set PMID:32819971
- CYM1: null, haploid, systematic mutation set PMID:32819971
- CYN1: null, haploid, systematic mutation set PMID:32819971; null, haploid, classical genetics PMID:21507960
- CYS3: null, haploid, systematic mutation set PMID:32819971
- CYS4: null, haploid, systematic mutation set PMID:32819971
- CYT1: null, haploid, systematic mutation set PMID:32819971
- CYT2: null, haploid, systematic mutation set PMID:32819971
- DAD3: null, haploid, systematic mutation set PMID:32819971
- DAK1: null, haploid, systematic mutation set PMID:32819971
- DAL80: null, haploid, systematic mutation set PMID:32819971
- DAL81 (Dal81p): null, haploid, classical genetics PMID:24657903; null, haploid, systematic mutation set PMID:32819971
- DAL82: null, haploid, systematic mutation set PMID:32819971
- DAP1: null, haploid, classical genetics PMID:23496820; null, haploid, systematic mutation set PMID:32819971
- DAP2: null, haploid, systematic mutation set PMID:32819971
- DAS1: null, haploid, systematic mutation set PMID:32819971
- DAS2: null, haploid, systematic mutation set PMID:32819971
- DAT1: null, haploid, systematic mutation set PMID:32819971
- DBF2: null, haploid, systematic mutation set PMID:32819971
- DBF20: null, haploid, systematic mutation set PMID:32819971
- DBP3: null, haploid, systematic mutation set PMID:32819971
- DBR1: null, haploid, systematic mutation set PMID:32819971
- DCC1: null, haploid, systematic mutation set PMID:32819971
- DCD1 (deoxycytidine monophosphate deaminase): null, haploid, systematic mutation set PMID:32819971
- DCK1 (guanine nucleotide exchange factor DCK1): null, haploid, systematic mutation set PMID:32819971
- DCP2: null, haploid, systematic mutation set PMID:32819971
- DCR1: null, haploid, systematic mutation set PMID:32819971
- DCR2 (phosphoprotein phosphatase): null, haploid, systematic mutation set PMID:32819971
- DCS1: null, haploid, systematic mutation set PMID:32819971
- DCS2: null, haploid, systematic mutation set PMID:32819971
- DCW1 (putative mannan endo-1,6-alpha-mannosidase): null, haploid, classical genetics PMID:38171022; null, haploid, systematic mutation set PMID:32819971
- DDC1: null, haploid, systematic mutation set PMID:32819971
- DDE1: null, haploid, systematic mutation set PMID:32819971
- DDI1 (Ddi1p): null, haploid, systematic mutation set PMID:32819971
- DDL1 (putative carboxylic ester hydrolase): null, haploid, systematic mutation set PMID:32819971
- DDP1: null, haploid, systematic mutation set PMID:32819971
- DDR48: null, haploid, systematic mutation set PMID:32819971
- DED1 (DEAD-box ATP-dependent RNA helicase DED1): null, haploid, systematic mutation set PMID:32819971
- DEG1: null, haploid, systematic mutation set PMID:32819971
- DEM1: null, haploid, systematic mutation set PMID:32819971
- DEP1: null, haploid, systematic mutation set PMID:32819971
- DER1 (derlin): null, haploid, systematic mutation set PMID:32819971
- DET1: null, haploid, systematic mutation set PMID:32819971
- DFG10 (putative polyprenol reductase): null, haploid, systematic mutation set PMID:32819971
- DFG16: null, haploid, systematic mutation set PMID:32819971
- DFG5: null, haploid, systematic mutation set PMID:32819971
- DFM1 (Dfm1p): null, haploid, systematic mutation set PMID:32819971
- DGA1: null, haploid, systematic mutation set PMID:32819971
- DGK1: null, haploid, systematic mutation set PMID:32819971
- DGR2: null, haploid, systematic mutation set PMID:32819971
- DHH1: null, haploid, systematic mutation set PMID:32819971
- DIA4 (putative serine--tRNA ligase DIA4): null, haploid, systematic mutation set PMID:32819971
- DIC1: null, haploid, systematic mutation set PMID:32819971
- DID2: null, haploid, systematic mutation set PMID:32819971
- DID4: null, haploid, systematic mutation set PMID:32819971
- DIE2: null, haploid, systematic mutation set PMID:32819971
- DIF1: null, haploid, systematic mutation set PMID:32819971
- DIG1: null, haploid, systematic mutation set PMID:32819971
- DIP5: null, haploid, systematic mutation set PMID:32819971
- DIT1: null, haploid, systematic mutation set PMID:32819971
- DIT2: null, haploid, systematic mutation set PMID:32819971
- DJP1: null, haploid, systematic mutation set PMID:32819971
- DLD1: null, haploid, systematic mutation set PMID:32819971
- DLT1: null, haploid, systematic mutation set PMID:32819971
- DMA2: null, haploid, systematic mutation set PMID:32819971
- DMC1 (recombinase DMC1): null, haploid, systematic mutation set PMID:32819971
- DMO2: null, haploid, systematic mutation set PMID:32819971
- DNF1: null, haploid, systematic mutation set PMID:32819971
- DNF2: null, haploid, systematic mutation set PMID:32819971
- DNF3: null, haploid, systematic mutation set PMID:32819971
- DNM1: null, haploid, systematic mutation set PMID:32819971
- DOA1: null, haploid, systematic mutation set PMID:32819971
- DOA10: null, haploid, systematic mutation set PMID:32819971
- DOA4 (ubiquitin-specific protease DOA4): null, haploid, systematic mutation set PMID:32819971
- DOG2: null, haploid, systematic mutation set PMID:32819971
- DOM34: null, haploid, systematic mutation set PMID:32819971
- DOS1: null, haploid, systematic mutation set PMID:32819971
- DOT1: null, haploid, systematic mutation set PMID:32819971
- DOT5: null, haploid, systematic mutation set PMID:32819971
- DOT6: null, haploid, systematic mutation set PMID:32819971
- DPA10: null, haploid, systematic mutation set PMID:32819971
- DPC13: null, haploid, systematic mutation set PMID:32819971
- DPC25: null, haploid, systematic mutation set PMID:32819971
- DPC29: null, haploid, systematic mutation set PMID:32819971
- DPH1: null, haploid, systematic mutation set PMID:32819971
- DPH2 (2-(3-amino-3-carboxypropyl)histidine synthase): null, haploid, systematic mutation set PMID:32819971
- DPH5: null, haploid, systematic mutation set PMID:32819971
- DPH6: null, haploid, systematic mutation set PMID:32819971
- DPI35: null, haploid, systematic mutation set PMID:32819971
- DPI8 (Dpi8p): null, haploid, systematic mutation set PMID:32819971
- DPL1: null, haploid, systematic mutation set PMID:32819971
- DPP3: null, haploid, systematic mutation set PMID:32819971
- DRG1: null, haploid, systematic mutation set PMID:32819971
- DRN1: null, haploid, systematic mutation set PMID:32819971
- DRS2: null, haploid, systematic mutation set PMID:32819971
- DSC2: null, haploid, systematic mutation set PMID:32819971
- DSC3: null, haploid, systematic mutation set PMID:32819971
- DSE1: null, haploid, systematic mutation set PMID:32819971
- DSE2 (Dse2p): null, haploid, systematic mutation set PMID:32819971
- DSE3 (Dse3p): null, haploid, systematic mutation set PMID:32819971
- DSF2: null, haploid, systematic mutation set PMID:32819971
- DSK2: null, haploid, systematic mutation set PMID:32819971
- DSS1 (exoribonuclease II): null, haploid, systematic mutation set PMID:32819971
- DSS4 (guanine nucleotide exchange factor DSS4): null, haploid, systematic mutation set PMID:32819971
- DST1 (transcription elongation factor DST1): null, haploid, systematic mutation set PMID:32819971
- DTD1: null, haploid, systematic mutation set PMID:32819971
- DTR1: null, homozygous diploid, classical genetics PMID:29184852
- DUF1: null, haploid, systematic mutation set PMID:32819971
- DUG1 (metallodipeptidase): null, haploid, systematic mutation set PMID:32819971
- DUG2: null, haploid, systematic mutation set PMID:32819971
- DUG3: null, haploid, systematic mutation set PMID:32819971
- DUN1: null, haploid, systematic mutation set PMID:32819971
- DUR1,2: null, haploid, classical genetics PMID:33289831; null, haploid, systematic mutation set PMID:32819971
- DUR3: null, haploid, systematic mutation set PMID:32819971
- DUR31: null, haploid, systematic mutation set PMID:32819971
- DUS1: null, haploid, systematic mutation set PMID:32819971
- DUS3: null, haploid, systematic mutation set PMID:32819971
- DUS4 (tRNA dihydrouridine synthase): null, haploid, systematic mutation set PMID:32819971
- DXO1: null, haploid, systematic mutation set PMID:32819971
- DYN1: null, haploid, systematic mutation set PMID:32819971
- DYN2: null, haploid, systematic mutation set PMID:32819971
- DYN3: null, haploid, systematic mutation set PMID:32819971
- EAF3: null, haploid, systematic mutation set PMID:32819971
- EAF6: null, haploid, systematic mutation set PMID:32819971
- EAF7: null, haploid, systematic mutation set PMID:32819971
- EAP1: null, haploid, systematic mutation set PMID:32819971
- EAR1: null, haploid, systematic mutation set PMID:32819971
- EAT1: null, haploid, systematic mutation set PMID:32819971
- ECI1: null, haploid, systematic mutation set PMID:32819971
- ECM11: null, haploid, systematic mutation set PMID:32819971
- ECM13: null, haploid, systematic mutation set PMID:32819971
- ECM14: null, haploid, systematic mutation set PMID:32819971
- ECM15: null, haploid, systematic mutation set PMID:32819971
- ECM17: null, haploid, systematic mutation set PMID:32819971
- ECM18: null, haploid, systematic mutation set PMID:32819971
- ECM19 (Ecm19p): null, haploid, systematic mutation set PMID:32819971
- ECM2: null, haploid, systematic mutation set PMID:32819971
- ECM21: null, haploid, systematic mutation set PMID:32819971
- ECM25: null, haploid, systematic mutation set PMID:32819971
- ECM27: null, haploid, systematic mutation set PMID:32819971
- ECM29: null, haploid, systematic mutation set PMID:32819971
- ECM3 (putative ATPase ECM3): null, haploid, systematic mutation set PMID:32819971
- ECM30: null, haploid, systematic mutation set PMID:32819971
- ECM31: null, haploid, systematic mutation set PMID:32819971
- ECM32: null, haploid, systematic mutation set PMID:32819971
- ECM33: null, haploid, systematic mutation set PMID:32819971
- ECM39: null, haploid, systematic mutation set PMID:32819971
- ECM4: null, haploid, systematic mutation set PMID:32819971
- ECM42: null, haploid, systematic mutation set PMID:32819971
- ECM7: null, haploid, classical genetics PMID:21252230; null, haploid, systematic mutation set PMID:32819971
- ECM8: null, haploid, systematic mutation set PMID:32819971
- EDC1: null, haploid, systematic mutation set PMID:32819971
- EDC3: null, haploid, systematic mutation set PMID:32819971
- EDE1: null, haploid, systematic mutation set PMID:32819971
- EFG1: null, haploid, systematic mutation set PMID:32819971; null, haploid, classical genetics PMID:34285314
- EFG2: null, haploid, systematic mutation set PMID:32819971
- EFM1: null, haploid, systematic mutation set PMID:32819971
- EFM2 (S-adenosylmethionine-dependent methyltransferase): null, haploid, systematic mutation set PMID:32819971
- EFM3: null, haploid, systematic mutation set PMID:32819971
- EFM4: null, haploid, systematic mutation set PMID:32819971
- EFM5: null, haploid, systematic mutation set PMID:32819971
- EFM6: null, haploid, systematic mutation set PMID:32819971
- EGD1: null, haploid, systematic mutation set PMID:32819971
- EGD2: null, haploid, systematic mutation set PMID:32819971
- EGH1: null, haploid, systematic mutation set PMID:32819971
- EGO2 (Ego2p): null, haploid, systematic mutation set PMID:32819971
- EGO4: null, haploid, systematic mutation set PMID:32819971
- EGT2: null, haploid, systematic mutation set PMID:32819971
- EHD3: null, haploid, systematic mutation set PMID:32819971
- EHT1: null, haploid, systematic mutation set PMID:32819971
- EKI1: null, haploid, systematic mutation set PMID:32819971
- ELA1: null, haploid, systematic mutation set PMID:32819971
- ELC1: null, haploid, systematic mutation set PMID:32819971
- ELF1: null, haploid, systematic mutation set PMID:32819971
- ELG1: null, haploid, systematic mutation set PMID:32819971
- ELM1: null, haploid, systematic mutation set PMID:32819971
- ELO1: null, haploid, systematic mutation set PMID:32819971
- ELP2: null, haploid, systematic mutation set PMID:32819971
- ELP3: null, haploid, systematic mutation set PMID:32819971
- ELP4: null, haploid, systematic mutation set PMID:32819971
- ELP6: null, haploid, systematic mutation set PMID:32819971
- EMA19: null, haploid, systematic mutation set PMID:32819971
- EMC1: null, haploid, systematic mutation set PMID:32819971
- EMC10: null, haploid, systematic mutation set PMID:32819971
- EMC2: null, haploid, systematic mutation set PMID:32819971
- EMC3: null, haploid, systematic mutation set PMID:32819971
- EMC4: null, haploid, systematic mutation set PMID:32819971
- EMC5: null, haploid, systematic mutation set PMID:32819971
- EMC6: null, haploid, systematic mutation set PMID:32819971
- EMI1 (Emi1p): null, haploid, systematic mutation set PMID:32819971
- EMP24: null, haploid, systematic mutation set PMID:32819971
- EMP46: null, haploid, systematic mutation set PMID:32819971
- EMP65: null, haploid, systematic mutation set PMID:32819971
- ENA1: null, haploid, systematic mutation set PMID:32819971; null, haploid, classical genetics PMID:20942808
- ENO1: null, haploid, systematic mutation set PMID:32819971
- ENP2: null, haploid, systematic mutation set PMID:32819971
- ENT3: null, haploid, systematic mutation set PMID:32819971
- ENT4: null, haploid, systematic mutation set PMID:32819971
- ENT5: null, haploid, systematic mutation set PMID:32819971
- ENV7: null, haploid, systematic mutation set PMID:32819971
- ENV9 (Env9p): null, haploid, systematic mutation set PMID:32819971
- EPA1: null, haploid, systematic mutation set PMID:32819971; null, haploid, classical genetics PMID:10417386
- EPA10: null, haploid, systematic mutation set PMID:32819971
- EPA12: null, haploid, systematic mutation set PMID:32819971
- EPA13: null, haploid, systematic mutation set PMID:32819971
- EPA2: null, haploid, classical genetics PMID:25586543
- EPA20: null, haploid, systematic mutation set PMID:32819971
- EPA23: null, haploid, systematic mutation set PMID:32819971
- EPA3: null, haploid, classical genetics PMID:30348666
- EPA6: null, haploid, classical genetics PMID:15686569
- EPA8: null, haploid, systematic mutation set PMID:32819971
- EPA9: null, haploid, systematic mutation set PMID:32819971
- EPO1: null, haploid, systematic mutation set PMID:32819971
- EPS1: null, haploid, systematic mutation set PMID:32819971
- EPT1: null, haploid, systematic mutation set PMID:32819971
- ERC1: null, haploid, systematic mutation set PMID:32819971
- ERD1: null, haploid, systematic mutation set PMID:32819971
- ERF2: null, haploid, systematic mutation set PMID:32819971
- ERG1: repressible, haploid, classical genetics, repressing PMID:35399500
- ERG11: null, haploid, classical genetics, viable only under anaerobic growth conditions PMID:8593007; repressible, haploid, classical genetics, repressing PMID:35399500
- ERG2: null, haploid, systematic mutation set PMID:32819971
- ERG27: repressible, haploid, classical genetics, repressing PMID:35399500
- ERG28: null, haploid, systematic mutation set PMID:32819971
- ERG3: null, haploid, classical genetics PMID:8593007; null, haploid, systematic mutation set PMID:32819971
- ERG4: null, haploid, systematic mutation set PMID:32819971
- ERG5: null, haploid, classical genetics PMID:37929964; null, haploid, systematic mutation set PMID:32819971
- ERG7: repressible, haploid, classical genetics, repressing PMID:35399500
- ERJ5: null, haploid, systematic mutation set PMID:32819971
- ERP1 (Erp1p): null, haploid, systematic mutation set PMID:32819971
- ERP2: null, haploid, systematic mutation set PMID:32819971
- ERP3: null, haploid, systematic mutation set PMID:32819971
- ERP5: null, haploid, systematic mutation set PMID:32819971
- ERP6: null, haploid, systematic mutation set PMID:32819971
- ERS1: null, haploid, systematic mutation set PMID:32819971
- ERT1: null, haploid, systematic mutation set PMID:32819971
- ERV1: null, haploid, systematic mutation set PMID:32819971
- ERV2: null, haploid, systematic mutation set PMID:32819971
- ERV25: null, haploid, systematic mutation set PMID:32819971
- ERV29: null, haploid, systematic mutation set PMID:32819971
- ERV41: null, haploid, systematic mutation set PMID:32819971
- ERV46: null, haploid, systematic mutation set PMID:32819971
- ESC1: null, haploid, systematic mutation set PMID:32819971
- ESC2: null, haploid, systematic mutation set PMID:32819971
- ESC4: null, haploid, systematic mutation set PMID:32819971
- ESS1: null, haploid, systematic mutation set PMID:32819971
- EST1: null, haploid, systematic mutation set PMID:32819971
- EST2: null, haploid, classical genetics PMID:19840797; null, haploid, systematic mutation set PMID:32819971
- ETP1: null, haploid, systematic mutation set PMID:32819971
- ETR1: null, haploid, systematic mutation set PMID:32819971
- ETT1: null, haploid, systematic mutation set PMID:32819971
- EUG1: null, haploid, systematic mutation set PMID:32819971
- EXG2 (glucan exo-1,3-beta-glucosidase): null, haploid, systematic mutation set PMID:32819971
- EXO1: null, haploid, systematic mutation set PMID:32819971
- EXO84: null, haploid, systematic mutation set PMID:32819971
- EXP1: null, haploid, systematic mutation set PMID:32819971
- FAA1: null, haploid, systematic mutation set PMID:32819971
- FAA2: null, haploid, systematic mutation set PMID:32819971
- FAA4: null, haploid, systematic mutation set PMID:32819971
- FAP1: null, haploid, systematic mutation set PMID:32819971
- FAR1: null, haploid, systematic mutation set PMID:32819971
- FAR10: null, haploid, systematic mutation set PMID:32819971
- FAR11: null, haploid, systematic mutation set PMID:32819971
- FAR3: null, haploid, systematic mutation set PMID:32819971
- FAR7: null, haploid, systematic mutation set PMID:32819971
- FAR8: null, haploid, systematic mutation set PMID:32819971
- FAT1: null, haploid, systematic mutation set PMID:32819971
- FAT3 (Fat3p): null, haploid, systematic mutation set PMID:32819971
- FAU1: null, haploid, systematic mutation set PMID:32819971
- FAV1: null, haploid, systematic mutation set PMID:32819971
- FBP1 (fructose 1,6-bisphosphate 1-phosphatase): null, haploid, systematic mutation set PMID:32819971
- FBP26: null, haploid, systematic mutation set PMID:32819971
- FCY1: null, haploid, systematic mutation set PMID:32819971
- FCY2: null, haploid, systematic mutation set PMID:32819971
- FCY21: null, haploid, systematic mutation set PMID:32819971
- FDO1 (Fdo1p): null, haploid, systematic mutation set PMID:32819971
- FEN1: null, haploid, systematic mutation set PMID:32819971; null, haploid, classical genetics PMID:22909030
- FEN2: null, haploid, systematic mutation set PMID:32819971
- FES1: null, haploid, systematic mutation set PMID:32819971
- FET3: null, haploid, systematic mutation set PMID:32819971; null, haploid, classical genetics PMID:24987864
- FET4: null, haploid, systematic mutation set PMID:32819971
- FET5 (ferroxidase FET5): null, haploid, systematic mutation set PMID:32819971
- FHN1: null, haploid, systematic mutation set PMID:32819971
